Squamous cell carcinoma of tonsil
Homo sapiens, Enrichr library DisGeNET

Set type: genes associated with a disease
Resource: https://www.disgenet.org

Genes (21):
ANXA2 CCND1 CDKN2A CDKN3 DDX5 DGCR8 DICER1 EGFR HGF HIPK2 HLA-A HLA-DRB1 HLA-E IFI16 MET MIR21 MIR499A PDCD4 SLPI TWIST1 VEGFA
